# voltage-gated sodium channel activity involved in cardiac muscle cell action potential (GO:0086006)

Organism: Rattus norvegicus
Source: miEAA, GO Annotations indirect mature

microRNAs (1):
- rno-miR-7a-5p
